# glutaminyl-peptide cyclotransferase activity

Organism: Mus musculus
Source: Gene Ontology annotations
Aspect: molecular function
Evidence codes: IBA biological aspect of ancestor; IEA electronic annotation; ISO sequence orthology; ISS sequence or structural similarity

Catalysis of the reaction: N-terminal L-glutaminyl-[peptide] = N-terminal 5-oxo-L-prolyl-[peptide] + NH4+.

Genes annotated directly (2):
- Qpct (glutaminyl-peptide cyclotransferase (glutaminyl cyclase)): enables, IEA; ISS; IBA; ISO
- Qpctl (glutaminyl-peptide cyclotransferase-like): enables, IEA; ISS; IBA; ISO; 1 more

Identifier: GO:0016603
Parent terms: is a aminoacyltransferase activity; is a catalytic activity, acting on a protein
